Organism: Homo sapiens
Source: Harmonizome dataset HPO Gene-Disease Associations
Set type: phenotype
Association: gene-phenotype associations by mapping disease genes to disease phenotypes
Measurement: association by data aggregation

Genes (95):
CAMTA1, PTEN, POC1A, TMEM231, UPF3B, NF1, ZNF423, OPHN1, MAP2K1, STRADA, RAB39B, NFIX, SLC9A6, MGP, MAPK1, KANSL1, TMEM138, SNAP29, CPLANE1, MUSK, MED12, AKT1, NPHP1, RPGRIP1L, PQBP1,
OCRL, CEP57, EYA1, CHRNG, HIRA, CEP290, TMEM237, TCTN2, CSPP1, BRWD3, C12orf57, FBN1, TBX1, NSUN2, MAN1B1, RECQL4, TMEM67, CTDP1, KRAS, B9D1, ASXL1, TMEM216, ARVCF, SLC12A6, PHF8,
TCTN3, BRAF, CEP41, MKS1, NBAS, FGF3, BCR, NHS, MID2, AP1S2, MTM1, ACTA1, NSDHL, SLC6A8, UFD1, MEIS2, MOCS1, UBE3B, COMT, MAP2K2, PDE6D, TPM3, MOCS2, OFD1, BCOR,
CHRNB1, FMR1, WNT7A, RAPSN, KIF7, GP1BB, AHI1, MMACHC, CHRNE, SATB2, TCTN1, ATP7A, BIN1, ARL13B, SELENON, ANKRD11, INPP5E, SLC2A10, CRKL, CC2D2A

Gene set: long face
Facial height (length) is more than 2 standard deviations above the mean (objective); or, an apparent increase in the height (length) of the face (subjective). (Human Phenotype Ontology, HP_0000276)
Link: http://compbio.charite.de/hpoweb/showterm?id=HP:0000276
